# protein localization to ciliary membrane (GO:1903441)

Organism: Homo sapiens
Source: miEAA, GO Annotations indirect mature

microRNAs (36):
- hsa-let-7f-5p
- hsa-miR-103a-2-5p
- hsa-miR-103a-3p
- hsa-miR-106b-5p
- hsa-miR-16-5p
- hsa-miR-17-5p
- hsa-miR-196a-5p
- hsa-miR-1976
- hsa-miR-20a-5p
- hsa-miR-20b-5p
- hsa-miR-320a-3p
- hsa-miR-320b
- hsa-miR-320c
- hsa-miR-320d
- hsa-miR-335-5p
- hsa-miR-3646
- hsa-miR-373-3p
- hsa-miR-4429
- hsa-miR-4660
- hsa-miR-4680-5p
- hsa-miR-4778-3p
- hsa-miR-512-5p
- hsa-miR-519d-3p
- hsa-miR-551b-5p
- hsa-miR-552-3p
- hsa-miR-6076
- hsa-miR-6736-3p
- hsa-miR-6780a-3p
- hsa-miR-6797-3p
- hsa-miR-6875-3p
- hsa-miR-6881-3p
- hsa-miR-7111-3p
- hsa-miR-7151-3p
- hsa-miR-877-3p
- hsa-miR-92a-3p
- hsa-miR-93-5p
